microRNA set: negative regulation of signal transduction (GO:0009968)
Species: Rattus norvegicus
Database: miEAA, GO Annotations indirect mature

microRNAs (8):
- rno-miR-130a-3p
- rno-miR-290
- rno-miR-30a-5p
- rno-miR-30b-5p
- rno-miR-30c-1-3p
- rno-miR-30c-5p
- rno-miR-30e-5p
- rno-miR-382-5p
